Cardiac Hypertrophic Response
Homo sapiens, miEAA, miRPathDB WikiPathways mature

microRNAs (72):
- hsa-miR-4527
- hsa-miR-4643
- hsa-miR-550a-3p
- hsa-miR-1208
- hsa-miR-6765-5p
- hsa-miR-143-3p
- hsa-miR-15a-5p
- hsa-miR-4512
- hsa-miR-125a-5p
- hsa-miR-15b-5p
- hsa-miR-668-3p
- hsa-miR-1178-5p
- hsa-miR-675-5p
- hsa-miR-196b-5p
- hsa-miR-184
- hsa-miR-374b-5p
- hsa-miR-224-5p
- hsa-miR-140-5p
- hsa-miR-34a-5p
- hsa-miR-2054
- hsa-miR-496
- hsa-miR-6503-5p
- hsa-miR-155-5p
- hsa-miR-146a-5p
- hsa-miR-5000-5p
- hsa-miR-1305
- hsa-miR-451a
- hsa-miR-132-3p
- hsa-miR-494-3p
- hsa-miR-2861
- hsa-miR-1268b
- hsa-miR-142-5p
- hsa-miR-1284
- hsa-miR-101-3p
- hsa-miR-3157-5p
- hsa-miR-199a-5p
- hsa-miR-744-5p
- hsa-miR-422a
- hsa-miR-3134
- hsa-miR-497-5p
- hsa-miR-452-5p
- hsa-miR-138-5p
- hsa-miR-19b-3p
- hsa-miR-200b-3p
- hsa-miR-4261
- hsa-miR-708-5p
- hsa-miR-6853-5p
- hsa-miR-9-3p
- hsa-miR-125b-5p
- hsa-miR-574-3p
- hsa-miR-199a-3p
- hsa-miR-892b
- hsa-miR-1268a
- hsa-miR-27a-3p
- hsa-miR-585-3p
- hsa-miR-185-5p
- hsa-miR-4703-3p
- hsa-miR-1246
- hsa-miR-28-5p
- hsa-miR-371b-3p
- hsa-miR-19a-3p
- hsa-miR-214-3p
- hsa-miR-21-5p
- hsa-miR-144-3p
- hsa-miR-1183
- hsa-miR-203a-3p
- hsa-miR-29b-3p
- hsa-miR-206
- hsa-miR-369-3p
- hsa-miR-10a-3p
- hsa-miR-625-3p
- hsa-miR-126-3p
